Organism: Rattus norvegicus
Source: Rat Genome Database disease ontology annotations
Evidence codes: ISO sequence orthology; ISS sequence or structural similarity

Genes annotated directly (1):
- Sox9 (SRY-box transcription factor 9): ISO from CTD; ISO from OMIM; ISO from ClinVar PMID:10951468; 1 more

Disease: campomelic dysplasia
An osteochondrodysplasia that has material basis in heterozygous mutation in the SOX9 gene on chromosome 17q24 and that is characterized by congenital shortness and bowing of long tubular bones, especially in the lower extremities, as well as by hypoplastic scapulae, narrow iliac wings, and nonmineralized thoracic pedicles.
Identifier: DOID:0050463
Synonyms: campomelic dwarfism; campomelic dysplasias; campomelic syndrome; campomelic syndromes; camptomelic dysplasia; CMD1
Parent terms: is a autosomal dominant disease; is a osteochondrodysplasia; is a Musculoskeletal Abnormalities
Child terms with annotated genes: Campomelic Dysplasia with Autosomal Sex Reversal (1)
